# Phosphatidylethanolamine Biosynthetic Process (GO:0006646)

Organism: Homo sapiens
Source: Enrichr library GO Biological Process 2026
Set type: genes annotated to a Gene Ontology biological process
Resource: http://www.geneontology.org/

Genes (9):
- ALOX15 (arachidonate 15-lipoxygenase)
- CEPT1 (choline/ethanolamine phosphotransferase 1)
- CHKA (choline kinase alpha)
- CHKB (choline kinase beta)
- ETNK1 (ethanolamine kinase 1)
- ETNK2 (ethanolamine kinase 2)
- PCYT2 (phosphate cytidylyltransferase 2, ethanolamine)
- PISD (phosphatidylserine decarboxylase)
- SELENOI (selenoprotein I)
